Organism: Danio rerio
Source: FishEnrichr library Anatomy GeneRIF Predicted zscore
Set type: genes predicted for the term from their co-expression with genes already linked to it

Genes (54):
rbmx, akap12b, klf17, ccnd1, gli2b, lamb1a, hdac1, smo, ddx39ab, her1, etv4, hoxb1a, olig4, mxtx2, sox11b, her8a, vangl2, fgf3, dld, tdgf1, greb1, sfrp1a, otx2a, rax, grhl3,
bmp2b, snai1a, ctcf, sec31a, wnt8-2, apela, her5, irx7, cdx4, wnt5b, gsc, chd7, metap2b, alcamb, her11, cyp26a1, znf503, ddx27, foxi1, dvl2, fbl, hes3, vox, smarca4a, yap1,
gpc4, sae1, fgfr1a, lama1

Gene list: midbrain hindbrain boundary neural plate
